Set: mmu-miR-3106-5p
Species: Mus musculus
Database: Enrichr library miRTarBase 2017
Set type: experimentally supported targets of a microRNA
Resource: http://mirtarbase.mbc.nctu.edu.tw/

Genes (53):
Actr10, Armc2, B3gnt5, B4galnt2, Birc5, Ccdc85b, Cd300a, Chrna1, Commd7, Cyld, Dph7, Eif4g2, Fam161b, Frem3, Gas2l3, Ggps1, Gpalpp1, Homez, Ikbkg, Itsn1, Klhdc9, Lrrc39, Ly6g6d, Marchf5, Matcap1,
Mrpl35, Mylip, Neu3, Nsrp1, Pacc1, Padi2, Pigv, Pnoc, Pomk, Psmb11, Saysd1, Sec23ip, Sfxn4, Slc25a5, Slc35d2, Slc9d1, Smim17, Sumf2, Tmem278, Tmem69, Tnfsf10, Tpmt, Trmt10a, Tyr, Vav1,
Xpo7, ZNF3, ZNF799
